Organism: Danio rerio
Source: Alliance of Genome Resources curated wild-type expression
Aspect: zebrafish anatomy

Genes expressed here (26):
- adipor1a (adiponectin receptor 1a): (Adult, RNA in situ) PMID:30843204
- adipor1b (adiponectin receptor 1b): (Adult, RNA in situ) PMID:30843204
- adipor2 (adiponectin receptor 2): (Adult, RNA in situ) PMID:30843204
- cadm1a (cell adhesion molecule 1a): (Adult, RNA in situ) PMID:18095341
- cadm2a (cell adhesion molecule 2a): (Adult, RNA in situ) PMID:18095341
- cadm2b (cell adhesion molecule 2b): (Adult, RNA in situ) PMID:18095341
- cadm3 (cell adhesion molecule 3): (Adult, RNA in situ) PMID:18095341
- cadm4 (cell adhesion molecule 4): (Adult, RNA in situ) PMID:18095341
- cyp11a1.1 (cytochrome P450 family 11 subfamily A member 1, tandem duplicate 1): (Adult, RNA in situ) PMID:29486070
- cyp11a1.2 (cytochrome P450 family 11 subfamily A member 1, tandem duplicate 2): (Adult, RNA in situ) PMID:29486070
- cyp11c1 (cytochrome P450, family 11, subfamily C, polypeptide 1): (Adult, RNA in situ) PMID:29486070
- cyp17a1 (cytochrome P450 family 17 subfamily A member 1): (Adult, RNA in situ) PMID:29486070
- cyp17a2 (cytochrome P450, family 17, subfamily A, polypeptide 2): (Adult, RNA in situ) PMID:29486070
- cyp21a2 (cytochrome P450 family 21 subfamily A member 2): (Adult, RNA in situ) PMID:29486070
- fdx1 (ferredoxin 1): (Adult, RNA in situ) PMID:29486070
- fdx1b (ferredoxin 1b): (Adult, RNA in situ) PMID:29486070
- gad1b (glutamate decarboxylase 1b): (Adult, RNA in situ) PMID:19673006
- hsd3b1 (hydroxy-delta-5-steroid dehydrogenase, 3 beta- and steroid delta-isomerase 1): (Adult, RNA in situ) PMID:29486070
- hsd3b2 (hydroxy-delta-5-steroid dehydrogenase, 3 beta- and steroid delta-isomerase 2): (Adult, RNA in situ) PMID:29486070
- id2a (inhibitor of DNA binding 2a): (Adult, RNA in situ) PMID:26107416
- id3 (inhibitor of DNA binding 3): (Adult, RNA in situ) PMID:26107416
- id4 (inhibitor of DNA binding 4): (Adult, RNA in situ) PMID:26107416
- kiss1ra (KISS1 receptor a): (Adult, immunohistochemistry) PMID:31471710
- pcdh17 (protocadherin 17): (Adult, RNA in situ) PMID:25612302
- pcdh19 (protocadherin 19): (Adult, RNA in situ) PMID:25612302
- zbtb18 (zinc finger and BTB domain containing 18): (Adult, RNA in situ) PMID:26107416

Structure: rostral preglomerular nucleus
Preglomerular nucleus which is the most rostrolaterally located of the preglomerular nuclei of the caudal tuberculum. From Neuroanatomy of the Zebrafish Brain.
Identifier: ZFA:0000580
Synonyms: anterior preglomerular nucleus; nucleus praeglomerulosus anterior
Parent terms: is a preglomerular nucleus
